ALPRENOLOL
Homo sapiens, Probes & Drugs

Targets (21):
- HTR3A (5-hydroxytryptamine receptor 3A): biochemical pActivity 6.0
- ADRB3 (adrenoceptor beta 3): antagonist; biochemical pActivity 7.2; cellular pActivity 6.99
- ADRA2C (adrenoceptor alpha 2C): biochemical pActivity 4.84
- SLC6A2 (solute carrier family 6 member 2): biochemical pActivity 4.52
- LMNA (lamin A/C): biochemical pActivity 6.5
- DRD2 (dopamine receptor D2): biochemical pActivity 5.16
- TGR: biochemical pActivity 4.6
- ADRA1A (adrenoceptor alpha 1A): biochemical pActivity 5.88; cellular pActivity 5.12
- SLC6A4 (solute carrier family 6 member 4): biochemical pActivity 4.94
- KDM4E (lysine demethylase 4E): biochemical pActivity 4.85
- ADRB1 (adrenoceptor beta 1): antagonist; biochemical pActivity 8.26; cellular pActivity 7.95
- HTR1B (5-hydroxytryptamine receptor 1B): biochemical pActivity 7.08
- HTR1A (5-hydroxytryptamine receptor 1A): antagonist; biochemical pActivity 7.76; cellular pActivity 5.76
- PMP22 (peripheral myelin protein 22): biochemical pActivity 4.07
- HTR2B (5-hydroxytryptamine receptor 2B): cellular pActivity 4.8
- ADRB2 (adrenoceptor beta 2): partial agonist, antagonist; biochemical pActivity 9.0; cellular pActivity 8.94
- BDKRB2 (bradykinin receptor B2): biochemical pActivity 4.85
- TDP1 (tyrosyl-DNA phosphodiesterase 1): biochemical pActivity 7.05
- KCNH2 (potassium voltage-gated channel subfamily H member 2): biochemical pActivity 5.04
- HTR2A (5-hydroxytryptamine receptor 2A): biochemical pActivity 5.3
- FDFT1 (farnesyl-diphosphate farnesyltransferase 1): biochemical pActivity 5.38
